Gene set: Heatmap Clust2 Genes up with ROSI treatment
Species: Homo sapiens
Database: Enrichr library Enrichr Users Contributed Lists 2020
Set type: gene lists contributed by users
Resource: https://maayanlab.cloud/Enrichr

Genes (9):
- ESYT3 (extended synaptotagmin 3)
- CDCA5 (cell division cycle associated 5)
- PCP4L1 (Purkinje cell protein 4 like 1)
- MMP27 (matrix metallopeptidase 27)
- MMP8 (matrix metallopeptidase 8)
- COL10A1 (collagen type X alpha 1 chain)
- ZWILCH (zwilch kinetochore protein)
- APOO (apolipoprotein O)
- RNU11 (RNA, U11 small nuclear)
